chemical compound accumulation: increased (citrate(3-))
Saccharomyces cerevisiae S288C, Saccharomyces Genome Database phenotype annotations

Parent terms: is a chemical compound accumulation: increased

Genes whose perturbation gives this phenotype (1):
- UCC1 (Ucc1p): null, classical genetics, ~3-fold more citrate accumulates in ucc1 null cells than in wild-type PMID:25982115
